# FOXP1 (forkhead box P1)

Organism: Homo sapiens
Source: RegNetwork

Targets (7):
- CTBP1 (C-terminal binding protein 1)
- FOXP1 (forkhead box P1)
- FOXP2 (forkhead box P2)
- FOXP4 (forkhead box P4)
- HIP1R (huntingtin interacting protein 1 related)
- KLK3 (kallikrein related peptidase 3)
- RAG1 (recombination activating 1)
